Organism: Canis lupus familiaris
Source: Gene Ontology annotations
Aspect: biological process
Evidence codes: IEA electronic annotation

Genes annotated directly (1):
- ARL13B (ADP ribosylation factor like GTPase 13B): involved in, IEA

GO term: formation of radial glial scaffolds
The formation of scaffolds from a radial glial cell. The scaffolds are used as a substrate for the radial migration of cells.
Identifier: GO:0021943
Parent terms: is a cell morphogenesis; part of hindbrain radial glia guided cell migration
